tipin
Danio rerio, FishEnrichr library GO Biological Process 2018

Set type: genes annotated to a Gene Ontology biological process

Genes (50):
epob, prok2, lifra, nsmce4a, fgfr1a, prl, hbegfb, il6st, ccng1, irag2, pax6a, ghrh, tenm4, il11a, slc44a4, gata3, csf3a, ccne1, nsmce1, areg, pdgfbb, jun, mib1, tgfa, ccng2,
ccne2, tfap2b, dlx1a, supv3l1, il11b, hbegfa, ccnd2b, zgc:162255, csf3b, eapp, romo1, emp2, fgfr1b, pkd2, mtor, il23r, ccnd2a, si:ch211-132b12, epgn, csf3r, epoa, cdkn1ba, mtrex, prok1, pdgfba
